Organism: Homo sapiens
Source: Harmonizome dataset CCLE Cell Line Gene Mutation Profiles
Set type: cell line
Association: gene-cell line associations by mutation of gene in cell line
Measurement: gene mutation by hybrid capture sequencing

Genes (107):
ADAM12 ADAM28 AGAP2 AKAP12 AKAP9 AKT1 ALK ALPK1 ATP13A5 AURKC AXIN2 BIRC6 CACNB2 CD44 CDC42BPA CDK11B CEP43 CIITA CLTCL1 CSF3R CTNNA2 CXCL12 DGKB DICER1 DST
EDN1 EIF3H ERG FANCA FBN2 FH FN1 GLI2 GRIA3 GRIK1 GUCY2C HIF1A HLF ILK IRAK3 ITGB6 ITK ITPR2 KAT6B KDM5A KLF6 KLK7 LAMA1 LATS2 MAMDC4
MAML2 MAML3 MAP3K1 MAP3K14 MAP3K19 MAPK14 MLLT3 MYH9 MYLK MYLK2 MYO3B NCAM1 NCAPD3 NCOA1 NEK3 NFIA NOTCH2 NPR1 NR1H2 NSD2 NTRK3 NUP153 NUP210 NYNRIN PAPPA
PAX3 PAX5 PDGFRA PGR PIGU PIK3R1 PPARGC1A PRKDC PTPRT RAPGEF2 RECQL4 ROBO2 RPS6KA5 SERPINA12 SLC60A1 STAT5A STK31 TAF1L TG TGFB2 TLK1 TMEM123 TNN TP53 TP63
TRIB2 TRIO TRPS1 TRRAP TSC2 TTN VEGFC

Gene set: KYSE520
disease: carcinoma, squamous cell (Cell Line Ontology, CLO_0007136)
